Organism: Mus musculus
Source: PTMsigDB
Category: kinase substrate sites curated by PhosphoSitePlus

Substrates and sites (2):
- Cebpa (CCAAT/enhancer binding protein alpha): S193
- Rb1 (RB transcriptional corepressor 1): T819; S804; S243; T246; S800

Kinase: CDK6/Cdk6
